# MP_CECUM_INFLAMMATION

Organism: Mus musculus
Source: MSigDB 2026.2.Mm, Mammalian Phenotype Ontology

local accumulation of fluid, plasma proteins, and leukocytes in the cecum

Members (10):
- Il6st (interleukin 6 signal transducer)
- Il10ra (interleukin 10 receptor, alpha)
- Rc3h1 (RING CCCH (C3H) domains 1)
- Tgfb1 (transforming growth factor, beta 1)
- Nfkb1 (nuclear factor of kappa light polypeptide gene enhancer in B cells 1, p105)
- Ccr1 (C-C motif chemokine receptor 1)
- Ccl3 (C-C motif chemokine ligand 3)
- Prkdc (protein kinase, DNA activated, catalytic polypeptide)
- Il2rg (interleukin 2 receptor, gamma chain)
- Il10 (interleukin 10)

Exact source: MP:0009481
